Organism: Homo sapiens
Source: Probes & Drugs

Targets (4):
- ADRA1A (adrenoceptor alpha 1A): biochemical pActivity 9.77
- ADRA1B (adrenoceptor alpha 1B): biochemical pActivity 6.92
- ADRA1D (adrenoceptor alpha 1D): biochemical pActivity 6.91
- HRH1 (histamine receptor H1): biochemical pActivity 7.27

Compound: SNAP-7915
